# AMP nucleosidase activity

Organism: Pseudomonas aeruginosa PAO1
Source: Gene Ontology annotations
Aspect: molecular function
Evidence codes: EXP inferred from experiment; IEA electronic annotation

Catalysis of the reaction: AMP + H2O = D-ribose 5-phosphate + adenine.

Genes annotated directly (4):
- amn (AMP nucleosidase): enables, IEA
- PA3615 (hypothetical protein): enables, IEA
- PA4115 (hypothetical protein): enables, IEA
- PA4923 (hypothetical protein): enables, EXP PMID:29901273; IEA

Identifier: GO:0008714
Parent terms: is a hydrolase activity, hydrolyzing N-glycosyl compounds
